# gid complex

Organism: Homo sapiens
Source: Harmonizome dataset COMPARTMENTS Text-mining Protein Localization Evidence Scores
Set type: cellular component
Association: protein-cellular component associations from automated text-mining of biomedical literature
Measurement: association by text-mining

A protein complex with ubiquitin ligase activity that is involved in proteasomal degradation of fructose-1,6-bisphosphatase (FBPase) and phosphoenolpyruvate carboxykinase during the transition from gluconeogenic to glycolytic growth conditions. In S. cerevisiae, the GID (Glucose Induced degradation Deficient) complex consists of Vid30p, Rmd5p, Vid24p, Vid28p, Gid7p, Gid8p, and Fyv10p. (Gene Ontology, GO_0034657)

Genes (11):
- GID4 (GID complex subunit 4 homolog)
- ARMC8 (armadillo repeat containing 8)
- RMND5A (required for meiotic nuclear division 5 homolog A)
- WDR26 (WD repeat domain 26)
- FBP1 (fructose-bisphosphatase 1)
- MKLN1 (muskelin 1)
- RANBP9 (RAN binding protein 9)
- NPLOC4 (NPL4 homolog, ubiquitin recognition factor)
- UBE2D2 (ubiquitin conjugating enzyme E2 D2)
- MAEA (macrophage erythroblast attacher, E3 ubiquitin ligase)
- UBE2H (ubiquitin conjugating enzyme E2 H)
